Transcription factor: ZNF136 (zinc finger protein 136)
Species: Homo sapiens
Database: ChEA3 tissue library, lung
Content: genes co-expressed with the factor in samples of this tissue

Co-expressed genes (300):
RHOH, CD53, CD96, LPXN, PRKCH, LCP1, ARHGAP25, CRLF3, SKAP1, RP11-705C15.2, HERPUD2, CDC42SE2, LY9, KMT2E, IL2RG, P2RY10, CYTIP, ARHGAP15, ZNF564, KLHL28, PYHIN1, BTG1, ZNF394, ITGB7, PIK3IP1,
PTPRC, DUSP2, STK17A, PPP3CC, IL21R, TOMM20P2, GABPB1, PTPN22, IKZF1, SCML4, FYN, ARAP2, ARHGEF3, RAC2, GNG2, KLRK1, INPP5D, RORA, PTPN7, PTGER4, SELPLG, IL16, SASH3, SP140, DEF6,
ITM2A, DENND2D, CAMK4, SLA, TAP1, PNRC1, CEP85L, CLEC2D, APBB1IP, RASAL3, RCSD1, RP11-75L1.2, ID2, EVI2A, ARPC2, PTPN4, TANK, ARHGAP9, SNX20, SP100, EOMES, SAMD3, IL2RB, PARP8, SLAMF1,
MYO1G, TBX21, ACAP1, RASGRP1, RASSF5, THEMIS, LSP1, GBP2, MAP4K1, KCNA3, LCK, RASSF1, RP11-23J18.1, MGAT4A, TRAT1, CD69, SH2D2A, PIM1, ANKRD44, CD3E, PSMB9, CRTAM, SH2D1A, CBLB, CYFIP2,
PRKCQ, GFI1, STK17B, SYTL3, CLEC2B, MCUB, TRAF3IP3, STK4, CD247, CD2, ALOX5AP, ITGA4, ICAM3, LEPROTL1, CNBP, MAT2B, TRGC2, SNAI3, AOAH, TBC1D10A, PRDM1, TNFRSF1B, ITK, APOBEC3G, NCR3,
STAT4, ADORA2A, CCSER2, ITGAE, TBC1D10C, ITGB2, GPR174, TRGC1, GIMAP7, HLA-B, SLFN12L, MATK, NFATC2, PVRIG, GIMAP4, MRPL53P1, RAB8B, TRBC2, HCLS1, CCNH, TIGIT, POLR1H, RGS1, IL10RA, STAT5A,
ATF7IP, UBE2L6, EVI2B, TOX, PSTPIP1, TBCC, CXCR6, OXNAD1, CYLD, GPR65, ZNF699, PLEKHF1, RUBCN, JAKMIP1, TRBC1, ADGRG5, LDLRAD4, RRN3P2, TRAC, RP4-583P15.14, DUSP10, ZNF600, IKZF3, CXorf38, SARAF,
CXCR4, FASLG, FCMR, GPR171, CD48, MEI1, TNFSF8, ZNF654, IRF1, FTH1P22, TAPBP, SIDT1, IFITM1, RESF1, JAML, PPP2R5C, RP11-16E23.4, TNFRSF9, XCL2, KLRC4, TSC22D3, ITGAL, MCOLN2, ISG20, PIK3CG,
TAGAP, FGD3, DUSP1, RP11-693N9.2, KLRD1, SP4, KLRC4-KLRK1, ATP5F1EP2, ABCD2, TMEM131L, CEACAM21, ZNF430, IGFLR1, S1PR4, GATA3, GAB3, FBXO42, APBA3, UBASH3A, ARID5A, ZMYM5, AC013264.1, C9orf78, PTGDR, ELF1,
DENND1C, CTC-432M15.3, CCL4, CD58, TRGV7, KBTBD2, IL32, RUNX3, CD8B, TERF2IP, CDC14A, PSMB10, STK10, TRAV8-4, CDADC1, ZNF410, LIME1, ZNF831, CD52, CD6, MORC3, CD3G, CD37, CENPC, PTPN2,
CARINH, CD200R1, AL513412.1, ARHGDIB, PDE3B, ZBTB43, ICOS, BCL11B, IGHV1OR15-1, RP11-294C11.4, JAK3, ZNF80, TNIP3, NLRC3, PRF1, SLAMF7, SEPTIN1, ADGRE5, SIT1, ZNF14, IL27RA, IPCEF1, RPL3P2, PDCD1, NKG7,
RPS6P25, ZNF800, ELMO1, UBE2D3, ARHGAP30, CTSW, IRF4, SLC25A26, TNFAIP8, TRAF6, TMEM170A, CD8A, CORO1A, NELL2, RP11-572P18.1, CD7, PPP2R2B, FNBP1, EIF3FP3, GPR18, PEBP1P3, FCRL3, LYST, PTPRCAP, HCST
